# SMILR (smooth muscle induced lncRNA, enhancer of proliferation)

Organism: Homo sapiens
Source: LncTarD

Positively regulated targets (3):
- HAS2 (hyaluronan synthase 2): Atherosclerosis, cell proliferation(+); PMID 27052414
- KLF5 (KLF transcription factor 5): Atherosclerosis, ceRNA(miR-10b-3p), cell proliferation(+);apoptosis process(-); PMID 32367412
- RHOA (ras homolog family member A): Pulmonary arterial hypertension, ceRNA(miR-141), cell proliferation(+);cell migration(+);vascular remodeling(+);RhoA/ROCK signaling pathway(+); PMID 32559140
